# ammonium homeostasis

Organism: Macaca mulatta
Source: Gene Ontology annotations
Aspect: biological process
Evidence codes: IBA biological aspect of ancestor; IEA electronic annotation

Any biological process involved in the maintenance of an internal steady state of ammonium.

Genes annotated directly (1):
- OTC (ornithine transcarbamylase): involved in, IEA

Genes annotated directly: involved in, IBA (4):
- RHCE (Rh blood group, CcEe antigens)
- RHAG (Rh associated glycoprotein)
- RHBG (Rh family B glycoprotein)
- RHCG (Rh family C glycoprotein)

Identifier: GO:0097272
Synonyms: ammonia homeostasis
Parent terms: is a inorganic ion homeostasis
